Organism: Homo sapiens
Source: Harmonizome dataset Pathway Commons Protein-Protein Interactions
Set type: interacting protein
Association: protein-protein associations from low-throughput or high-throughput protein-protein interaction data
Measurement: association by data aggregation

Genes (11):
CD46, CD82, ITGA3, ITGA6, ITGA7, ITGB1, ITGB4, MMP7, PTGFRN, RNF128, UBC

Gene list: CD151
CD151 molecule (Raph blood group). The protein encoded by this gene is a member of the transmembrane 4 superfamily, also known as the tetraspanin family. Most of these members are cell-surface proteins that are characterized by the presence of four hydrophobic domains. The proteins mediate signal transduction events that play a role in the regulation of cell development, activation, growth and motility. This encoded protein is a cell surface glycoprotein that is known to complex with integrins and other transmembrane 4 superfamily proteins. It is involved in cellular processes including cell adhesion and may regulate integrin trafficking and/or function. This protein enhances cell motility, invasion and metastasis of cancer cells. Multiple alternatively spliced transcript variants that encode the same protein have been described for this gene. [provided by RefSeq, Jul 2008] (NCBI Entrez Gene Database, 977)
Link: http://www.ncbi.nlm.nih.gov/gene/977
